Thyroid cancer
Rattus norvegicus, miEAA, KEGG mature

microRNAs (18):
rno-let-7a-5p, rno-miR-1-3p, rno-miR-16-5p, rno-miR-181a-5p, rno-miR-18a-5p, rno-miR-200a-3p, rno-miR-26b-5p, rno-miR-27a-3p, rno-miR-27a-5p, rno-miR-27b-3p, rno-miR-290, rno-miR-29a-3p, rno-miR-30a-5p, rno-miR-30b-5p, rno-miR-30c-5p, rno-miR-322-5p, rno-miR-34a-5p, rno-miR-499-5p
